Organism: Rattus norvegicus
Source: Gene Ontology annotations
Aspect: molecular function
Evidence codes: EXP inferred from experiment; IBA biological aspect of ancestor; IDA direct assay; IEA electronic annotation; ISO sequence orthology; TAS traceable author statement

Genes annotated directly (1):
- Sc5d (sterol-C5-desaturase): enables, TAS PMID:12606372; IDA PMID:4019441; EXP PMID:9056262; IEA; 2 more

GO term: delta7-sterol 5(6)-desaturase activity
Catalysis of the reaction: a Delta(7)-sterol + 2 Fe(II)-[cytochrome b5] + O2 + 2 H+ = a Delta(5),Delta(7)-sterol + 2 Fe(III)-[cytochrome b5] + 2 H2O.
Identifier: GO:0050046
Synonyms: lathosterol oxidase activity
Parent terms: is a sterol desaturase activity
